GO term: spermidine transmembrane transport
Species: Bos taurus
Database: Gene Ontology annotations
Description: The process in which spermidine is transported across a membrane.
Identifier: GO:1903711
Parent terms: is a spermidine transport; is a polyamine transmembrane transport
Aspect: biological process
Evidence codes: IEA electronic annotation; ISS sequence or structural similarity

Genes annotated directly (2):
- SLC22A1 (solute carrier family 22 member 1): involved in, IEA
- SLC22A16 (solute carrier family 22 member 16): involved in, ISS; IEA
